Drug targets in DrugBank (Homo sapiens), target genes, then the drug

TLR4, LY96: (R)-3-hydroxytetradecanoic acid
TLR4: E5531
TLR4: Eritoran
TLR4, NOD2: Mifamurtide
TLR4: Papain
TLR4, CSF2RB, IL2RG: Resatorvid
TLR6, TLR2: Pam2csk4
TLR7: ANA971
TLR7: ANA975
TLR7: AZD-8848
TLR7: CPG-52852
TLR7: GSK2245035
TLR7: Isatoribine
TLR7: Loxoribine
TLR7: RG-7795
TLR7: Vesatolimod
TLR8, TLR7: Afimetoran
TLR8, TLR7: Imiquimod
TLR8: Motolimod
TLR8, TLR7: Resiquimod
TLR8: Selgantolimod
TLR9: CPG 10101
TLR9, ACKR1, TNF, ACE2, GSTM1, GSTA2, HMGB1: Chloroquine
TLR9, TLR4, STAT3, TLR7, TLR2: Golotimod
TLR9, ACE2, TLR7: Hydroxychloroquine
TLR9: ISS-1018
TLR9: ODN M362
TLR9: Tilsotolimod
TMEM97: ISO-1 F-18
TMPRSS2, ACE2: Bromhexine
TMPRSS2: MM3122
TNF, ADAM17, MMP13, MMP14, MMP3, MMP7, MMP8, MMP2, ADAM33, MMP9: (2R)-N-HYDROXY-2-[(3S)-3-METHYL-3-{4-[(2-METHYLQUINOLIN-4-YL)METHOXY]PHENYL}-2-OXOPYRROLIDIN-1-YL]PROPANAMIDE
TNF: AME-527
TNF: Adalimumab
TNF: Afelimomab
TNF, PDE3B, PDE4A, PDE3A: Amrinone
TNF, NFKB1, NFKB2, IL6, IL1B: Andrographolide
TNF, IL6, STAT3: Atiprimod
TNF, CCND1, PRKD1, CD86, PRKCA, CASP8, PTGS2, PRKCE: Bryostatin 1
TNF, IL10, IL6, CRP: CRx-139
